Organism: Xenopus laevis
Source: Gene Ontology annotations
Aspect: molecular function
Evidence codes: ISS sequence or structural similarity

Genes annotated directly (1):
- igfbp2.L: enables, ISS

GO term: insulin-like growth factor I binding
Binding to insulin-like growth factor I.
Identifier: GO:0031994
Synonyms: IGF-I binding
Parent terms: is a insulin-like growth factor binding
